Phenotype: Abnormally low-pitched voice
Species: Homo sapiens
Database: Human Phenotype Ontology gene annotations
Description: A persistent (minutes to hours) abnormal decrease in the pitch of the voice for the context or social situation or significantly different from the baseline of the individual.
Identifier: HP:0010300
Synonyms: Low pitched voice; Low-pitched voice
Parent terms: is a Abnormal pitch

Genes with this phenotype in their diseases (14):
- SRPX2 (sushi repeat containing protein X-linked 2): Rolandic epilepsy-speech dyspraxia syndrome (ORPHA:163721, occasional)
- EZH2 (enhancer of zeste 2 polycomb repressive complex 2 subunit): Weaver syndrome (OMIM:277590); Weaver syndrome (ORPHA:3447, very frequent)
- CFL2 (cofilin 2): nemaline myopathy 7 (OMIM:610687, 1/2)
- SMC3 (structural maintenance of chromosomes 3): Cornelia de Lange syndrome (ORPHA:199, very frequent)
- NIPBL (NIPBL cohesin loading factor): Cornelia de Lange syndrome (ORPHA:199, very frequent)
- NSD1 (nuclear receptor binding SET domain protein 1): Weaver syndrome (ORPHA:3447, very frequent)
- SMC1A (structural maintenance of chromosomes 1A): Cornelia de Lange syndrome (ORPHA:199, very frequent)
- HDAC8 (histone deacetylase 8): Cornelia de Lange syndrome (ORPHA:199, very frequent)
- BRD4 (bromodomain containing 4): Cornelia de Lange syndrome (ORPHA:199, very frequent)
- RAD21 (RAD21 cohesin complex component): Cornelia de Lange syndrome (ORPHA:199, very frequent)
- TRPS1 (transcriptional repressor GATA binding 1): trichorhinophalangeal syndrome type I (OMIM:190350)
- SUZ12 (SUZ12 polycomb repressive complex 2 subunit): Weaver syndrome (ORPHA:3447, very frequent)
- MAU2 (MAU2 sister chromatid cohesion factor): Cornelia de Lange syndrome (ORPHA:199, very frequent)
- GRIN2A (glutamate ionotropic receptor NMDA type subunit 2A): Rolandic epilepsy-speech dyspraxia syndrome (ORPHA:163721, occasional)
